Organism: Homo sapiens
Source: Enrichr library Rare Diseases AutoRIF ARCHS4 Predictions
Set type: genes associated with a disease
Resource: https://amp.pharm.mssm.edu/geneshot/

Genes (200):
A2ML1, ABCA12, ADGRF4, AHNAK2, ALOX12B, ALOXE3, ALS2CL, ANXA8, ANXA8L1, AQP3, ARHGEF4, ASPRV1, BNC1, BPIFC, C1orf116, CALML3, CALML5, CAPN1, CAPNS2, CASP14, CBLC, CDH3, CDSN, CEP170B, CERS3,
CLCA2, CLDN1, CLTB, CNFN, CNOT12, COL17A1, CRCT1, CRNN, CRYBG1, CRYBG2, CSTA, CTC-518B2.8, CWH43, DEFB4A, DEFB4B, DMKN, DSC1, DSC2, DSC3, DSG1, DSG3, DSP, DUOXA1, DUSP7, EPS8L1,
ESRP2, EVPL, FAM25A, FAT2, FERMT1, FGFBP1, FLG, FLG2, FOXN1, GIPC1, GJB2, GJB3, GJB4, GJB5, GJB6, GPR87, GRHL3, HAS3, HR, IFFO2, IL20RB, IL36G, IL36RN, IRF6, ITGA6,
ITGB4, IVL, JUP, KCTD11, KLF5, KLK10, KLK13, KLK5, KLK7, KLK8, KPLCE, KPRP, KRT1, KRT10, KRT13, KRT14, KRT16, KRT16P3, KRT17, KRT5, KRT6A, KRT6B, KRT6C, KRT75, KRT78,
KRTDAP, LAD1, LAMA3, LAMB3, LAMC2, LCE1A, LCE1B, LCE1C, LCE1E, LCE1F, LCE2A, LCE2B, LCE2C, LCE2D, LCE3D, LCE6A, LGALS7, LGALS7B, LORICRIN, LSR, LY6D, LY6G6C, LYPD3, MICALL1, MINK1,
MMP10, MUC21, NCCRP1, NDRG1, NECTIN1, PERP, PGLYRP3, PGLYRP4, PI3, PKP1, PKP3, PLA2G2F, PLA2G4E, PLCH2, PNLIPRP3, POF1B, PPL, PRSS22, PTHLH, RAB25, RARG, RHCG, RHOD, RNF39, RP1-20N18.10,
S100A14, S100A16, S100A7, S100A7A, SACK1B, SACK1G, SACK1H, SBSN, SCEL, SDC1, SEC14L2, SEMA3F, SEMA4B, SERINC2, SERPINB12, SERPINB13, SERPINB4, SERPINB5, SFN, SLC27A4, SLURP1, SOX15, SPINK5, SPINK7, SPINT1,
SPRR1A, SPRR1B, SPRR2A, SPRR2B, SPRR2D, SPRR2E, SPRR2F, SPRR2G, SPRR3, SULT2B1, TACSTD2, TGM1, TGM3, TINAGL1, TMBIM1, TMEM40, TMPRSS11D, TNS4, TP63, TRIM29, TUBA4A, WFDC5, ZDHHC5, ZNF185, ZNF750

Set: Pili torti
